L-fucose metabolic process
Bos taurus, Gene Ontology annotations

The chemical reactions and pathways involving L-fucose, 6-deoxy-L-galactose, a sugar that occurs in fucans, a class of polysaccharides in seaweeds, especially Fucus species, and in the cell wall matrix of higher plants.

Identifier: GO:0042354
Synonyms: L-fucose metabolism
Parent terms: is a fucose metabolic process
Child terms with annotated genes: L-fucose catabolic process (1)
Aspect: biological process
Evidence codes: IEA electronic annotation

Genes annotated directly (1):
- FPGT (fucose-1-phosphate guanylyltransferase): involved in, IEA

Further genes annotated to more specific terms (1):
- HSD17B14 (hydroxysteroid 17-beta dehydrogenase 14)
